Organism: Rattus norvegicus
Source: Gene Ontology annotations
Aspect: biological process
Evidence codes: ISO sequence orthology

Genes annotated directly (1):
- Adam10 (ADAM metallopeptidase domain 10): involved in, ISO

GO term: constitutive protein ectodomain proteolysis
The proteolytic cleavage of transmembrane proteins and release of their ectodomain that occurs constantly, regardless of environmental conditions or demands.
Identifier: GO:0051089
Parent terms: is a membrane protein ectodomain proteolysis
